Organism: Homo sapiens
Source: CellMarker 2.0
Tissue: Blood
Condition: normal

Marker genes (3):
- IL2RA (interleukin 2 receptor subunit alpha): reported as CD25; experiment (PMID 24603196)
- CD4 (CD4 molecule): experiment (PMID 24603196)
- CNGB1 (cyclic nucleotide gated channel subunit beta 1): reported as GARP; experiment (PMID 24603196)

Cell type: Responder T cell, Blood
Cell Ontology: CL:0000084
Papers: Impairment of Circulating CD4+CD25+GARP+ regulatory T cells in patients with acute coronary syndrome. Cellular physiology and biochemistry : international journal of experimental cellular physiology, biochemistry, and pharmacology 2014 (PMID 24603196)
